# negative regulation of metalloendopeptidase activity (GO:1904684)

Organism: Homo sapiens
Source: miEAA, GO Annotations indirect mature

microRNAs (75):
hsa-miR-548am-3p hsa-miR-3922-5p hsa-miR-548j-3p hsa-miR-6808-5p hsa-miR-4524a-5p hsa-miR-3714 hsa-miR-423-5p hsa-let-7e-5p hsa-miR-7154-3p hsa-miR-181b-5p hsa-miR-5586-3p hsa-miR-124-3p hsa-miR-21-5p hsa-miR-15b-5p hsa-miR-299-5p hsa-miR-590-5p hsa-miR-1-3p hsa-miR-16-5p hsa-miR-30c-2-3p hsa-miR-503-5p hsa-miR-373-3p hsa-miR-548aj-3p hsa-miR-6894-5p hsa-miR-562 hsa-miR-548h-3p
hsa-miR-6838-5p hsa-miR-92b-3p hsa-miR-103a-3p hsa-miR-96-5p hsa-miR-409-3p hsa-miR-29b-2-5p hsa-miR-548aq-3p hsa-miR-374b-5p hsa-miR-766-5p hsa-miR-646 hsa-miR-335-5p hsa-miR-548ae-3p hsa-miR-548bb-3p hsa-miR-7847-3p hsa-miR-940 hsa-miR-4524b-5p hsa-miR-548z hsa-miR-5192 hsa-miR-17-5p hsa-miR-548x-3p hsa-miR-183-5p hsa-miR-6134 hsa-miR-221-3p hsa-miR-15b-3p hsa-miR-1271-5p
hsa-miR-4693-3p hsa-miR-548ac hsa-miR-4768-3p hsa-miR-17-3p hsa-miR-548ah-3p hsa-miR-25-3p hsa-miR-18b-5p hsa-miR-424-5p hsa-miR-410-3p hsa-miR-222-3p hsa-miR-765 hsa-miR-4722-5p hsa-miR-548d-3p hsa-miR-135b-5p hsa-miR-195-5p hsa-miR-190a-3p hsa-miR-1294 hsa-miR-15a-5p hsa-miR-182-5p hsa-miR-6880-5p hsa-miR-613 hsa-miR-497-5p hsa-miR-7854-3p hsa-miR-6893-5p hsa-miR-618
